Organism: Mus musculus (genes given as human orthologs)
Source: Harmonizome dataset MPO Gene-Phenotype Associations
Set type: phenotype
Association: gene-phenotype associations from phenotyping studies of knockout mice
Measurement: association by various assays depending on phenotype

Genes (15):
BMP4, CHRM3, CHRNA3, EHD1, FLNA, FOXC1, JMJD1C, LGR4, MITF, NRG1, NXN, PAX6, PDC, PHOX2B, RPE65

Set: mydriasis
Abnormal dilatation of the iris. (Human Phenotype Ontology, HP_0011499)
Link: http://www.informatics.jax.org/searches/Phat.cgi?id=MP:0002546
